Gene list: chr11
Species: Homo sapiens
Database: Enrichr library Chromosome Location hg19
Set type: genes lying in a chromosome band
Resource: http://hgdownload.cse.ucsc.edu/downloads.html

Genes (1647):
AAMDC AASDHPPT ABCC8 ABCG4 ABTB2 ACAD8 ACAT1 ACCS ACCSL ACER3 ACP2 ACRV1 ACTN3 ACY3 ADAMTS15 ADAMTS8 ADM AGBL2 AHNAK AIP AKIP1 ALDH3B1 ALDH3B2 ALG1L9P ALG8
ALG9 ALKBH3 ALKBH3-AS1 ALKBH8 ALX4 AMBRA1 AMOTL1 AMPD3 ANAPC15 ANGPTL5 ANKK1 ANKRD13D ANKRD42 ANKRD49 ANO1 ANO3 ANO5 ANO9 AP2A2 AP5B1 APBB1 API5 APIP APLNR APLP2
APOA1 APOA1-AS APOA4 APOA5 APOC3 AQP11 ARAP1 ARCN1 ARFGAP2 ARFIP2 ARHGAP1 ARHGAP20 ARHGAP32 ARHGAP42 ARHGEF12 ARHGEF17 ARL14EP ARL2 ARL2-SNX15 ARRB1 ART1 ART5 ASCL2 ASCL3 ASRGL1
ATG13 ATG16L2 ATG2A ATL3 ATM ATP5MG B3GAT1 B3GAT1-DT B3GAT3 B3GNT6 B4GALNT4 B4GAT1 BACE1 BACE1-AS BAD BANF1 BARX2 BATF2 BBOX1 BBOX1-AS1 BBS1 BCL9L BCO2 BDNF BDNF-AS
BEST1 BET1L BGLT3 BIRC2 BIRC3 BKGD BLID BMAL1 BRMS1 BRSK2 BSCL2 BSX BTBD10 BTBD18 BTG4 BUD13 C11orf16 C11orf21 C11orf24 C11orf40 C11orf42 C11orf52 C11orf58 C11orf65 C11orf68
C11orf71 C11orf86 C11orf87 C11orf91 C11orf96 C11orf97 C11orf98 C1QTNF4 C1QTNF5 C2CD2L C2CD3 CABP2 CABP4 CADM1 CALCA CALCB CAND1.11 CAPN1 CAPN5 CAPRIN1 CARD16 CARD17P CARD18 CARNS1 CARS1
CASC23 CASP1 CASP12 CASP1P2 CASP4 CASP5 CAT CATSPER1 CATSPERH CATSPERZ CAVIN3 CBL CBLIF CCDC15 CCDC179 CCDC34 CCDC73 CCDC81 CCDC82 CCDC83 CCDC85B CCDC86 CCDC87 CCDC88B CCDC89
CCDC90B CCKBR CCND1 CCS CD151 CD248 CD3D CD3E CD3G CD44 CD5 CD59 CD6 CD81 CD81-AS1 CD82 CDC42BPG CDC42EP2 CDCA5 CDHR5 CDK2AP2 CDKN1C CDON CELF1 CENATAC
CEND1 CEP126 CEP164 CEP295 CEP57 CFAP300 CFAP68 CFL1 CHEK1 CHID1 CHKA CHORDC1 CHRDL2 CHRM1 CHRM4 CHRNA10 CHST1 CIMAP1A CKAP5 CLCF1 CLDN25 CLMP CLNS1A CLP1 CLPB
CNGA4 CNIH2 CNOT12 CNTF CNTN5 COA4 COLCA1 COMMD9 COPB1 CORO1B COX8A CPSF7 CPT1A CRACR2B CREB3L1 CREBZF CRTAM CRY2 CRYAB CSKMT CSNK2A3 CSRP3 CST6 CSTF3 CSTF3-DT
CSTPP1 CTNND1 CTR9 CTSC CTSD CTSF CTSW CTTN CUL5 CWC15 CWF19L2 CXCR5 CYB561A3 CYB5R2 CYP2R1 DAGLA DBX1 DCDC1 DCHS1 DCPS DCUN1D5 DDB1 DDB2 DDI1 DDIAS
DDX10 DDX25 DDX6 DEAF1 DEFB108B DENND2B DENND5A DEPDC7 DEUP1 DGAT2 DGKZ DHCR7 DISC1FP1 DIXDC1 DKK3 DLAT DLG2 DNAJB13 DNAJC24 DNAJC4 DNHD1 DOC2GP DPAGT1 DPF2 DPP3
DRAP1 DRC12 DRD2 DRD4 DSCAML1 DTX4 DUSP8 DYNC2H1 E2F8 EED EEF1G EFEMP2 EHBP1L1 EHD1 EHF EI24 EIF1AD EIF3F EIF3M EIF4G2 ELF5 ELMOD1 ELP4 EML3 EMSY
ENDOD1 EPS8L2 ESAM ESRRA ETS1 EXPH5 EXT2 F2 FADD FADS1 FADS2 FADS3 FAM111A FAM111B FAM168A FAM180B FAM181B FAM76B FAM86C1P FAM86C2P FAM89B FAM99A FAM99B FANCF FAR1
FAT3 FAU FBXO3 FBXO3-DT FCHSD2 FDX1 FDXACB1 FEN1 FERMT3 FEZ1 FGF19 FGF3 FGF4 FHIP1B FIBIN FIBP FJX1 FKBP2 FLI1 FLJ42102 FLRT1 FNBP4 FOLH1 FOLH1B FOLR1
FOLR2 FOLR3 FOSL1 FOXR1 FOXRED1 FREY1 FRMD8 FSHB FTH1 FUT4 FXYD2 FXYD6 FXYD6-FXYD2 FYRD1 FZD4 GAB2 GAL GAL3ST3 GALNT18 GANAB GAS2 GATD1 GDPD4 GDPD5 GLB1L2
GLB1L3 GLYAT GLYATL1 GLYATL2 GNG3 GPHA2 GPR137 GPR152 GPR83 GRAMD1B GRIA4 GRIK4 GRK2 GRM5 GRM5-AS1 GSEC GSTP1 GTF2H1 GUCY1A2 GUCY2EP GVINP1 H19 H2AX HARBI1 HBB
HBBP1 HBD HBE1 HBG1 HBG2 HEPACAM HEPHL1 HEPN1 HIKESHI HINFP HIPK3 HMBS HNRNPKP3 HNRNPUL2 HNRNPUL2-BSCL2 HOATZ HOTS HPS5 HPX HRAS HSD17B12 HSPA8 HSPB2 HSPB2-C11orf52 HTATIP2
HTR3A HTR3B HYLS1 HYOU1 IFITM1 IFITM10 IFITM2 IFITM3 IFITM5 IFT46 IFTAP IGF2 IGF2-AS IGHMBP2 IGSF22 IGSF9B IL10RA IL18 IL18BP ILK IMMP1L INCENP INPPL1 INS INS-IGF2
INSC INTS4 INTS5 IPO7 IRAG1 IRAG1-AS1 IRF7 IZUMO1R JAM3 JAML JHY JRKL JRKL-AS1 KAT5 KBTBD3 KBTBD4 KCNA4 KCNC1 KCNE3 KCNJ1 KCNJ11 KCNJ5 KCNJ5-AS1 KCNK4 KCNK4-CATSPERZ
KCNK7 KCNQ1 KCNQ1-AS1 KCNQ1DN KCNQ1OT1 KCTD14 KCTD21 KCTD21-AS1 KDM2A KDM4D KDM4E KIAA1549L KIF18A KIRREL3 KIRREL3-AS2 KIRREL3-AS3 KLC2 KLHL35 KMT2A KMT5B KRT8P41 KRTAP5-1 KRTAP5-10 KRTAP5-11 KRTAP5-2
KRTAP5-3 KRTAP5-4 KRTAP5-5 KRTAP5-6 KRTAP5-7 KRTAP5-8 KRTAP5-9 KRTAP5-AS1 LAMTOR1 LARGE2 LAYN LBHD1 LDHA LDHAL6A LDHC LDLRAD3 LGALS12 LGR4 LIN7C LINC00294 LINC00301 LINC00678 LINC00900 LINC00958 LINC01001
LINC01150 LINC01219 LINC01395 LINC01488 LINC01493 LINC01495 LINC01499 LINC01537 LINC01616 LINC02584 LINC02716 LINC02873 LIPT2 LMNTD2 LMO1 LMO2 LOC100126784 LOC100128239 LOC100128386 LOC100128494 LOC100129203 LOC100129216 LOC100130987 LOC100131626 LOC100132078
LOC100132686 LOC100133315 LOC100287896 LOC100506082 LOC100506127 LOC100506258 LOC100506368 LOC100506675 LOC100507144 LOC100507205 LOC100507283 LOC100507384 LOC100507431 LOC100507548 LOC100652768 LOC100996455 LOC101927120 LOC101927204 LOC101927495 LOC101927503 LOC101927708 LOC101928008 LOC101928053 LOC101928069 LOC101928132
LOC101928424 LOC101928443 LOC101928510 LOC101928535 LOC101928591 LOC101928812 LOC101928823 LOC101928837 LOC101928847 LOC101928865 LOC101928894 LOC101928896 LOC101928940 LOC101928943 LOC101928944 LOC101928985 LOC101929011 LOC101929089 LOC101929208 LOC101929227 LOC101929295 LOC101929340 LOC101929427 LOC101929473 LOC101929497
LOC101929517 LOC101929538 LOC101929653 LOC102723330 LOC102723838 LOC102723895 LOC102724064 LOC102724265 LOC102724301 LOC102724784 LOC102724957 LOC103312105 LOC103611081 LOC105369332 LOC105369340 LOC105369391 LOC105369423 LOC105369431 LOC105369438 LOC105369443 LOC105369473 LOC105369486 LOC105369507 LOC105369509 LOC105369532
LOC105376554 LOC105376575 LOC105376599 LOC105376633 LOC105376671 LOC143666 LOC171391 LOC221122 LOC283140 LOC283194 LOC283214 LOC283299 LOC338694 LOC341056 LOC387810 LOC399886 LOC399975 LOC403312 LOC440028 LOC440040 LOC441601 LOC494141 LOC643733 LOC643923 LOC644656
LOC646029 LOC646522 LOC646813 LOC649133 LOC728975 LPXN LRFN4 LRP4 LRP4-AS1 LRP5 LRRC10B LRRC32 LRRC4C LRRC55 LRRC56 LRRN4CL LRTOMT LSP1 LTBP3 LTO1 LUZP2 LYVE1 MACROD1 MADD MAJIN
MALAT1 MAML2 MAP3K11 MAP4K2 MAP6 MAPK8IP1 MARK2 MASCRNA MCAM MDK ME3 MED17 MED19 MEN1 METTL15 MFRP MICAL2 MIR100 MIR100HG MIR1234 MIR1237 MIR125B1 MIR1260B MIR1261 MIR129-2
MIR1304 MIR130A MIR1343 MIR139 MIR1908 MIR192 MIR194-2 MIR194-2HG MIR210 MIR210HG MIR302E MIR3160-1 MIR3160-2 MIR3161 MIR3162 MIR3163 MIR3164 MIR3165 MIR3166 MIR3167 MIR326 MIR34B MIR34C MIR3654 MIR3656
MIR3664 MIR3920 MIR3973 MIR4298 MIR4299 MIR4300 MIR4300HG MIR4301 MIR4459 MIR4485 MIR4486 MIR4487 MIR4488 MIR4489 MIR4490 MIR4491 MIR4492 MIR4493 MIR4686 MIR4687 MIR4688 MIR4690 MIR4691 MIR4692 MIR4693
MIR4694 MIR4696 MIR4697 MIR483 MIR548AL MIR548K MIR548L MIR5579 MIR5582 MIR5691 MIR6073 MIR6090 MIR610 MIR611 MIR612 MIR6124 MIR6128 MIR6503 MIR6514 MIR670 MIR670HG MIR6716 MIR6743 MIR6744 MIR6745
MIR6746 MIR6747 MIR6748 MIR6749 MIR675 MIR6750 MIR6751 MIR6752 MIR6753 MIR6754 MIR6755 MIR6756 MIR6860 MIR6879 MIR708 MIR7113 MIR7154 MIR7155 MIR7641-1 MIR7641-2 MIR7847 MIR8052 MIR8054 MIR8068 MIR8070
MIR8087 MIRLET7A2 MISFA MMP1 MMP10 MMP12 MMP13 MMP20 MMP26 MMP27 MMP3 MMP7 MMP8 MOB2 MOGAT2 MPEG1 MPPED2 MPZL2 MPZL3 MRE11 MRGPRD MRGPRE MRGPRF MRGPRF-AS1 MRGPRG
MRGPRG-AS1 MRGPRX1 MRGPRX2 MRGPRX3 MRGPRX4 MRPL11 MRPL16 MRPL17 MRPL21 MRPL23 MRPL23-AS1 MRPL48 MRPL49 MS4A1 MS4A10 MS4A12 MS4A13 MS4A14 MS4A15 MS4A18 MS4A2 MS4A3 MS4A4A MS4A5 MS4A6A
MS4A6E MS4A7 MS4A8 MSANTD2 MSANTD4 MTA2 MTCH2 MTMR2 MTNR1B MTRNR2L8 MUC15 MUC2 MUC5AC MUC5B MUC6 MUS81 MYBPC3 MYEOV MYO7A MYOD1 MYRF MYRF-AS1 NAA40 NAALAD2 NAALADL1
NADSYN1 NAP1L4 NARS2 NAT10 NAV2 NAV2-AS2 NAV2-AS4 NAV2-AS5 NCAM1 NCAM1-AS1 NCAPD3 NCR3LG1 NDUFC2 NDUFC2-KCTD14 NDUFS3 NDUFS8 NDUFV1 NDUFV1-DT NEAT1 NECTIN1 NELL1 NEU3 NFRKB NHERF4 NKAPD1
NLRP10 NLRP14 NLRP6 NLRX1 NNMT NOX4 NPAS4 NPAT NR1H3 NRGN NRIP3 NRXN2 NTM NTM-AS1 NTM-IT NUCB2 NUDT22 NUDT8 NUMA1 NUP160 NUP98 NXF1 NXPE1 NXPE2 NXPE4
OAF OLFM5P OLFML1 OMP OOSP1 OOSP2 OPCML OR10A2 OR10A3 OR10A4 OR10A5 OR10A6 OR10AG1 OR10G4 OR10G7 OR10G8 OR10G9 OR10Q1 OR10S1 OR10V1 OR10V2P OR10W1 OR1S1 OR1S2 OR2AG1
OR2AG2 OR2AT4 OR2D2 OR2D3 OR4A15 OR4A16 OR4A47 OR4A5 OR4B1 OR4C11 OR4C12 OR4C13 OR4C15 OR4C16 OR4C3 OR4C45 OR4C46 OR4C5 OR4C6 OR4D10 OR4D11 OR4D5 OR4D6 OR4D9 OR4P4
OR4S1 OR4S2 OR4X1 OR4X2 OR51A2 OR51A4 OR51A7 OR51B2 OR51B4 OR51B5 OR51B6 OR51D1 OR51E1 OR51E2 OR51F1 OR51F2 OR51G1 OR51G2 OR51H1 OR51I1 OR51I2 OR51J1 OR51L1 OR51M1 OR51Q1
OR51S1 OR51T1 OR51V1 OR52A1 OR52A5 OR52B2 OR52B4 OR52B6 OR52D1 OR52E1 OR52E2 OR52E4 OR52E6 OR52E8 OR52H1 OR52I1 OR52I2 OR52J3 OR52K1 OR52K2 OR52L1 OR52M1 OR52N1 OR52N2 OR52N4
OR52N5 OR52R1 OR52W1 OR52Z1 OR56A1 OR56A3 OR56A4 OR56A5 OR56B1 OR56B4 OR5A1 OR5A2 OR5AK2 OR5AK4P OR5AL1 OR5AN1 OR5AP2 OR5AR1 OR5AS1 OR5B12 OR5B17 OR5B2 OR5B21 OR5B3 OR5D13
OR5D14 OR5D16 OR5D18 OR5E1P OR5F1 OR5I1 OR5J2 OR5L1 OR5L2 OR5M1 OR5M10 OR5M11 OR5M3 OR5M8 OR5M9 OR5P2 OR5P3 OR5T1 OR5T2 OR5T3 OR5W2 OR6A2 OR6M1 OR6Q1 OR6T1
OR6X1 OR7E12P OR7E14P OR7E2P OR7E5P OR8A1 OR8B12 OR8B2 OR8B3 OR8B4 OR8B8 OR8D1 OR8D2 OR8D4 OR8G1 OR8G2P OR8G5 OR8H1 OR8H2 OR8H3 OR8I2 OR8J1 OR8J3 OR8K1 OR8K3
OR8K5 OR8U1 OR8U3 OR8U8 OR9G1 OR9G4 OR9G9 OR9I1 OR9Q1 OR9Q2 OSBP OSBPL5 OTOG OTUB1 OVCH2 OVOL1 OVOL1-AS1 P2RX3 P2RY2 P2RY6 P4HA3 P4HA3-AS1 PAAF1 PACS1 PACSIN3
PAFAH1B2 PAK1 PAMR1 PANO1 PANX1 PANX3 PARVA PATE1 PATE2 PATE3 PATE4 PATL1 PAUPAR PAX6 PAX6-AS1 PC PCF11 PCF11-AS1 PCNX3 PCSK7 PDE2A PDE3B PDGFD PDHX PELI3
PEX16 PGA3 PGA4 PGA5 PGAP2 PGGHG PGM2L1 PGR PGR-AS1 PHF21A PHLDA2 PHLDB1 PHOX2A PHRF1 PICALM PIDD1 PIH1D2 PIK3C2A PITPNM1 PIWIL4 PKNOX2 PKNOX2-AS1 PKP3 PLAAT2 PLAAT3
PLAAT4 PLAAT5 PLCB3 PLEKHA7 PLEKHB1 PLET1 PNPLA2 POGLUT3 POLA2 POLD3 POLD4 POLR2G POLR2L POU2AF1 POU2AF2 POU2AF3 POU2F3 PPFIA1 PPFIBP2 PPME1 PPP1CA PPP1R14B PPP2R1B PPP2R5B PPP6R3
PRCP PRDM10 PRDM10-DT PRDM11 PRDX5 PRG2 PRG3 PRMT3 PRPF19 PRR5L PRRG4 PRSS23 PSMA1 PSMC3 PSMD13 PTDSS2 PTGDR2 PTH PTPMT1 PTPN5 PTPRCAP PTPRJ PTS PUS3 PYGM
QSER1 RAB1B RAB30 RAB30-DT RAB38 RAB39A RAB3IL1 RAB6A RAD9A RAG1 RAG2 RAPSN RASGRP2 RASSF10 RASSF7 RBM14 RBM14-RBM4 RBM4 RBM4B RBM7 RBMXL2 RCE1 RCN1 RCOR2 RDX
RELA RELT REXO2 RHOD RHOG RIC3 RIC8A RIN1 RNASEH2C RNF121 RNF141 RNF169 RNF214 RNF26 RNH1 ROBO3 ROBO4 ROM1 RPL23AP64 RPL27A RPLP0P2 RPLP2 RPS13 RPS25 RPS3
RPS6KA4 RPS6KB2 RPUSD4 RRAS2 RRM1 RRP8 RSF1 RTN3 RTN4RL2 SAA1 SAA2 SAA2-SAA4 SAA3P SAA4 SAAL1 SAC3D1 SART1 SAXO4 SBF2 SBF2-AS1 SC5D SCARNA9 SCGB1A1 SCGB1C1 SCGB1C2
SCGB1D1 SCGB1D2 SCGB1D4 SCGB2A1 SCGB2A2 SCN2B SCN3B SCN4B SCT SCUBE2 SCYL1 SDHAF2 SDHD SEC14L1P1 SELENOH SENCR SERGEF SERPING1 SERPINH1 SESN3 SF1 SF3B2 SHANK2 SHANK2-AS1 SHANK2-AS3
SIAE SIDT2 SIGIRR SIK2 SIK3 SIPA1 SIRAL1 SIRT3 SLC15A3 SLC17A6 SLC1A2 SLC22A10 SLC22A11 SLC22A12 SLC22A20P SLC22A24 SLC22A25 SLC22A6 SLC22A8 SLC22A9 SLC25A22 SLC25A45 SLC29A2 SLC35C1 SLC35F2
SLC36A4 SLC37A2 SLC37A4 SLC39A13 SLC3A2 SLC43A1 SLC43A3 SLC5A12 SLC67A1 SLC67A1-AS SLC6A5 SLCO2B1 SLN SMCO4 SMIM35 SMPD1 SMTNL1 SNHG1 SNORA1 SNORA18 SNORA23 SNORA25 SNORA32 SNORA3A SNORA3B
SNORA40 SNORA52 SNORA54 SNORA57 SNORA70E SNORA8 SNORA88 SNORD131 SNORD13F SNORD13I SNORD147 SNORD150 SNORD153 SNORD15A SNORD15B SNORD164 SNORD22 SNORD25 SNORD26 SNORD27 SNORD28 SNORD29 SNORD30 SNORD31 SNORD5
SNORD6 SNORD67 SNORD97 SNX15 SNX19 SNX32 SORL1 SOX6 SPA17 SPATA19 SPCS2 SPDYC SPI1 SPINDOC SPON1 SPTBN2 SPTY2D1 SRPRA SRSF8 SSH3 SSRP1 ST14 ST3GAL4 STARD10 STIM1
STIP1 STK33 STT3A STT3A-AS1 STX3 STX5 SVIP SWAP70 SYT12 SYT13 SYT7 SYT8 SYT9 SYTL2 SYVN1 TAF10 TAF1D TAF6L TAGLN TALAM1 TALDO1 TBC1D10C TBCEL TBX10 TCIRG1
TCN1 TCP11L1 TEAD1 TECTA TENM4 TESMIN TEX12 TH THAP12 THRSP THY1 THYN1 TIGD3 TIMM10 TIMM10B TIMM8B TIRAP TKFC TLCD5 TM7SF2 TMEM109 TMEM123 TMEM126A TMEM126B TMEM132A
TMEM134 TMEM135 TMEM138 TMEM151A TMEM179B TMEM216 TMEM218 TMEM223 TMEM225 TMEM25 TMEM258 TMEM41B TMEM45B TMEM80 TMEM86A TMEM9B TMEM9B-AS1 TMPRSS13 TMPRSS4 TMPRSS5 TMX2 TMX2-CTNND1 TNNI2 TNNT3 TOLLIP
TOLLIP-DT TOP6BL TP53AIP1 TP53I11 TPBGL TPCN2 TPH1 TPP1 TRAF6 TRAPPC4 TREH TRIM21 TRIM22 TRIM29 TRIM3 TRIM34 TRIM44 TRIM48 TRIM49 TRIM49B TRIM49C TRIM49D1 TRIM49D2 TRIM5 TRIM51
TRIM51HP TRIM53AP TRIM6 TRIM6-TRIM34 TRIM64 TRIM64B TRIM64C TRIM66 TRIM68 TRIM77 TRMT112 TRPC2 TRPC6 TRPM5 TRPT1 TSG101 TSGA10IP TSKU TSPAN18 TSPAN32 TSPAN4 TSSC2 TSSC4 TTC12 TTC17
TTC36 TTC9C TUB TUB-AS1 TUT1 TYR UBASH3B UBE2L6 UBE4A UBQLN3 UBQLNL UBTFL1 UBXN1 UCP2 UCP3 UEVLD UNC93B1 UPK2 UQCC3 USH1C USP2 USP2-AS1 USP28 USP35 USP47
UVRAG UVRAG-DT VEGFB VPS11 VPS26B VPS37C VPS51 VSIG2 VSTM5 VWA5A VWCE WDR74 WEE1 WNT11 WT1 WT1-AS WTAPP1 XRRA1 YAP1 YIF1A YPEL4 ZBED5 ZBED5-AS1 ZBTB16 ZBTB3
ZBTB44 ZC3H12C ZDHHC13 ZDHHC24 ZDHHC5 ZFP91 ZFP91-CNTF ZFPL1 ZFTA ZNF143 ZNF195 ZNF202 ZNF214 ZNF215 ZNF408 ZNF705EP ZNHIT2 ZNRD2 ZNRD2-DT ZP1 ZPR1 ZW10
